SCAND3 (Homo sapiens): relations recorded in curated interaction databases

SCAND3 interacts with KPNA4 (IntAct/BioGRID) [PMID 35044719]; KRBA2 (BioGRID) [PMID 33961781]; NCOR2 (IntAct) [PMID 35044719]; TRIM25 (BioGRID) [PMID 29117863]; ZKSCAN4 (IntAct/BioGRID) [PMID 28514442, 33961781]; ZNF232 (IntAct/BioGRID) [PMID 28514442, 33961781]; ZNF396 (IntAct/BioGRID) [PMID 26186194, 28514442, 33961781]; ZNF397 (BioGRID) [PMID 26186194, 33961781]; ZNF444 (IntAct/BioGRID) [PMID 26186194, 28514442, 33961781]; ZSCAN20 (IntAct/BioGRID) [PMID 26186194, 28514442, 33961781]; ZSCAN21 (BioGRID) [PMID 33961781]; ZSCAN23 (BioGRID) [PMID 33961781]; ZSCAN32 (IntAct/BioGRID) [PMID 26186194, 28514442, 33961781].